riboflavin binding
Sus scrofa, Gene Ontology annotations

Binding to riboflavin.

Identifier: GO:1902444
Parent terms: is a anion binding; is a heterocyclic compound binding
Aspect: molecular function
Evidence codes: IBA biological aspect of ancestor

Genes annotated directly (1):
- RTBDN (retbindin): enables, IBA
